# PMC4387713-supp Gad.255984.114 Table S5.xlsx-S5F-Up H3K27me3 DPY30 KD-Unnamed 12

Organism: Homo sapiens
Source: Enrichr library Rummagene signatures
Set type: gene sets mined from supplementary tables of open-access papers
Resource: https://rummagene.com/

Labelled up (1482):
FAM124A, CCL1, PRKCA, SCRT2, PRRG4, SIK1, OR9I1, NXPE2, HTR2C, CT47C1, GZMB, PLAU, ZNF716, BICRA, TRAF5, PRSS33, PGLYRP4, VSNL1, CPNE7, ADGRE2, SLC25A48, FCER2, SLC46A3, C1QL2, MPPED1,
ONECUT3, SLC16A11, MRM1, ARHGAP8, STMN2, TNNT1, SPTBN5, WEE2, FRMD5, TSPAN17, TRIP10, ITGB5, SHISAL2B, NKX6-1, SPINT4, CDK18, PCDH11X, FUT2BP, SEMA6B, VWA1, FOXA2, LRRC8E, LMX1B, SMIM9, KCNK18,
B3GNT3, PCDH1, IFITM3, ZBTB43, ACACA, DTX1, FLT4, CSH1, JCAD, SLC35B1, CTSF, LELP1, RBM17, CHRNB1, IGSF23, EHBP1L1, RYR2, KLK1, N4BP1, NFAM1, APBB1IP, WDR7, HMOX1, STX1A, SMPDL3B,
SP4, ADGRB1, REPS2, MROH5, KLHDC4, GXYLT2, SLC6A18, XKR4, EPHA3, CNIH3, CYP4X1, MCEMP1, ZKSCAN1, ZNF143, KANK1, PRSS16, LMOD1, FCRL6, HAGHL, SCN5A, DNAH11, RBP7, AHNAK2, TMEM41B, FGD4,
NOS2, HTRA3, CCDC124, CCM2L, GRID2, ATP2B2, TMC6, PODXL, GSE1, PEX14, CELF4, SH2D5, FCN2, GRTP1, SLC1A1, GH2, EXOC6B, PTGES, GRIK3, TEAD4, TAF1, EPS8L1, CERS4, SLC24A3, IER3,
CCZ1, RYBP, HES1, LCE1C, PIEZO1, KIF26A, FBXL14, FOXD4L1, MICA, SLC52A3, MAST3, FAM204A, N4BP3, SLC5A1, XKR7, DMD, LRPPRC, FOXJ2, CCT8L2, OR1D2, DMKN, SCARF1, LMAN1, FAM216B, ITGA3,
HIGD2B, COL9A3, PLEKHG3, HNRNPD, KLK12, COL25A1, AFP, RNF220, TMEM161B, HIP1, CASZ1, STAP2, TMEM200B, SIN3B, MARCHF11, PRSS27, SMARCE1, LHX1, NRXN3, PPP1R1C, SNX16, RASD2, PALD1, CRTAC1, FBXO21,
SLC7A5, TMEM114, CRNN, LCOR, RHOD, SERPINE2, NR5A2, LARGE1, CD40, BMS1, MMP25, DGKG, AADAT, PRELID2, SSX3, NT5M, CDHR2, GRK5, ABHD4, DHRS4L1, CDC42EP5, CDA, CELF5, PEBP4, CLDN7,
NHSL3, WNT5B, ANXA2, OAS2, RAB20, HHATL, PPP2R2C, CACNA1A, KLF4, TPM1, TREH, CSH2, IRF1, ZFP41, SNAI1, CD3E, GH1, LPIN3, PLEKHF1, TMED10, ZNF90, NFE2, B3GNT7, MRS2, SSX4B,
FOXD4L6, LYZ, LIN28A, ADAMTS13, CDH1, ANKRD24, RHOV, CT47A4, HAPLN4, CACNG7, SGPP1, IL22RA1, TNFRSF8, POU3F1, SHISA9, PTHLH, NCR1, ACAN, STX3, CAPN12, CPLX3, KCNH6, KCTD12, RAB11FIP1, LHFPL4,
NFE2L3, HHLA1, NRDC, CHST8, HS3ST2, POC5, SACK1D, RRBP1, FAM53A, MATK, FHDC1, LRRC2, CBLN1, TMEM221, HTATIP2, FNDC1, CACNA2D1, TRIM47, SIX4, TRNP1, KLHL25, CORIN, CCL26, DLX2, L3MBTL1,
OAS1, PEX5L, ARF6, LYN, ATP6V1B2, NCF4, ZFR, ANXA2P2, SOCS2, GLTP, DMRT2, SEMA4D, ARHGAP27, KCNQ4, INPP5D, RCAN3, FBXW4, TNFSF12-TNFSF13, ZNF718, ZNF296, LOXL2, CBFA2T3, PADI6, UBE2Q1, CT47A8,
L1TD1, SSX2, RHOB, ARHGEF25, OR4A8, RASL12, SERTM2, EGFL7, JAG2, SLFN11, CSF2RA, EPAS1, KCNMA1, MAST2, TPTE, CACNG3, SAMD14, TUNAR, ADCK5, TENT5B, MAGEB6, RAPGEF1, MUC20, CSHL1, C1QB,
CDH3, NOS1, FMN1, CATSPERD, BAMBI, CDH22, EIF1, CACNA1I, SPAG1, NLRP7, CT47A6, TBX21, ACHE, CACNG2, OPCML, GPC3, CPZ, POP7, FOXO1, NANOGP8, CPNE9, CTPS1, CAMTA1, ADGRL2, ITGA9,
CDCA2, PRR3, MTMR9, CAVIN1, IMPA2, ASPG, XYLT1, KCNC3, SV2C, AFAP1L1, SLC32A1, CT47A1, MPHOSPH6, SCUBE1, GRAMD2B, KCNK1, PDZD2, ACSM2A, ERN2, PLPPR1, LHX5, NKAIN1, TMEM92, PRKCB, HSP90AA1,
PLAUR, LSR, BDNF, KLC3, ADGRD1, RBMXL2, SSX8P, CCN2, ADAMTS19, SLC6A1, SSX2B, IFITM1, CT47A10, SNX32, REX1BD, ZNF777, STMN1, FHIP1A, LILRA4, ACTL9, BICDL1, ST6GALNAC2, FOXI3, INSM1, HLA-DQB1,
SPATS1, ZNF506, TAF4B, ARHGAP29, CHST1, ZG16B, ITPR3, MN1, SCGB3A2, CWH43, STK10, MICALL2, RASAL1, AMPD3, PROCR, SHB, PEPD, FRAT2, BORA, CACHD1, CEACAM21, VAV1, NAGS, RTP1, SLC38A5,
AARSD1, FBLIM1, IL17RD, TP63, STAMBPL1, OTUB1, UBAC1, ANO8, COMTD1, TMEM200A, LEFTY1, CFAP77, SNAI3, NRG2, GALNT17, PLS3, DHRS4L2, CES1P1, ZNF732, HACD2, SHISA3, TLE2, ACSM5, PPP1R1B, EPCAM,
DUSP12, SRRM3, PDLIM1, FAM86B2, CLDN9, PACSIN3, ALX4, MRGPRX3, ARHGAP45, CSMD3, SACK1G, EPS8L2, FCRL3, VRTN, S100A7A, CXCR4, CC2D2B, MCHR1, MMP15, ETV1, CDC20, PSMB7, NMRK2, KIAA1217, CHRNB4,
NID1, ZNF486, NXF2, TRIM71, DBX1, KCNH1, SLC60A2, PTGDS, NPS, OR1F2P, CDYL2, GRB7, TCERG1L, RHBG, AGAP3, CARMIL2, IGIP, TMEM143, PRKCZ, PODNL1, ETS1, MATN3, SLC6A3, SEMA4A, HTR5A,
NOL4L, PRDM1, NES, SATB2, ZNF600, FAM47B, HRH2, SLC12A5, CT47A9, KRT13, FIBCD1, CMTM4, SSX6P, TCF15, KCNK9, ZNF490, WNT4, PRLHR, S100A11, TNFSF12, PPP1R13L, NEUROD4, IQCF6, FAR2, EGFLAM,
PCDH9, SSX7, RPUSD4, GML, FCGR3A, CYP2B6, RBM20, FGFR4, SELENOV, IRGM, BUD13, PDYN, CLMP, WNK4, AKAP7, FOXE1, KDELR2, APOB, AOX1, MAP2, RXFP3, GRIK5, DLL3, RBP1, CHST2,
ZC3H18, DRD1, THBS1, EHD2, MTUS2, PGPEP1L, WWP1, ENGASE, SNX19, SSX4, PHACTR1, HSPB1, RPL17, LILRB5, SGO1, SALL1, LRRC71, ERCC1, FOXD4L4, SULT4A1, GPR4, CRYBB1, STK35, GRP, STEAP3,
FANK1, JUP, BEGAIN, HAND1, KREMEN2, ZNF493, WFDC5, KSR2, NEK6, POM121L2, STARD8, ARSJ, BAHD1, KRTDAP, CORO2A, MYO1D, POPDC3, INKA2, OR1D4, EIF3D, CNOT3, CHRM1, NKX2-3, F11R, IL4R,
FAM32A, PHLDA3, H2AJ, TAPBP, CHP2, FAM20C, KCNN2, FAM171A1, SPRY3, AIFM3, CYP2F2P, KCNMB4, STC2, SPOCK1, PTP4A3, MAMDC2, FAM47DP, COL16A1, TMEM132D, F2RL1, NIPAL2, TMEM260, CFAP161, RAPGEF3, CA10,
KRT20, DPP6, CHD9, CT47A5, MC3R, PHB1, ZFP64, SLC43A1, LCE1E, PLEKHM3, JPH1, DEFB115, PTCHD1, TUSC1, SPP1, NXF2B, TINAGL1, HOXB1, KRTAP29-1, ABT1, MAF, CITED4, RASGEF1B, ZNF488, C1QL1,
CIITA, SQOR, PCK2, SPINT1, ARHGEF3, ARPP21, S100A7P3, RAB11FIP5, ACE, PRODH, CHD5, APOBEC1, ADHFE1, MEGF6, PRRX2, FOXN3, CDH13, ADRA2C, ADIPOQ, DIPK1A, EPB41L4B, DLGAP1, CUX2, OTOR, CYLD,
LZTS1, OR1F1, GATA4, RUNX1T1, PIWIL4, GIMAP4, SCN8A, CAPG, ANGPTL6, VIPR1, GSG1L, WDR72, CTTNBP2NL, MYBPC2, YBX2, TNRC6B, WSCD2, PLXNA2, AKAP5, CYP2F1, ATP1B4, PPP2R3B, GP2, LHX4, TANGO6,
TENT5C, HS3ST5, BOK, LTC4S, CRB2, KRT73, HMX1, SV2B, CYP4F22, VSX2, KRT8, TRPV4, CA12, GPR26, NANOGP1, CFAP20DC, CSMD2, KLK4, GRM4, FXYD5, GNG13, GAL, GGTA1, RHOF, VGF,
KLK8, SSTR1, SPTBN4, POU2F3, C3, DHRS4, PERP, NPY, MCOLN3, KCNA3, GPRC5C, IFI30, SLC7A14, LILRA3, RHPN1, FNDC3A, GPIHBP1, ALOX15B, DHRS3, GUCY2C, RET, CFAP418, CT47A3, KCNG1, OR4E2,
CCNE1, ARPC1B, CALB1, NOP53, FLT1, SLC16A7, ARHGAP23, PPM1A, MAGEB6B, GGA1, SLC6A12, ZFYVE28, ITGB2, SAMD5, RTBDN, PRNP, TMEM233, FUT2, DMRT1, P3H2, MRGPRF, PKP2, ASTN2, GALNT6, HIGD2A,
GZMH, FAM86B1, MAFA, ZNF735, FGFR3, KRT85, NKX1-2, COL18A1, LRTM2, UQCRFS1, ZNF595, RGS12, PRR15, SULT1C3, CPB2, ANXA3, BFSP1, ZNF335, FOXD2, DTNA, NRN1, CDH11, CHL1, HEY1, MMP17,
CAV1, TMEM266, DRD5, SSX5, RAP1GAP2, LLGL2, BHLHE40, GRIA3, FAM163B, POU5F1, RNF125, TPTE2, CSF3R, MYO1A, BCL3, AGPAT2, PLCXD1, UQCRFS1P1, CSNK2A3, SPDL1, CDC42BPG, DUSP2, CES5A, TRPS1, PTPRU,
PGLYRP3, BOD1, SUSD2, DAGLA, ARHGAP10, RUNX1, STK26, CT47A11, IFNGR1, IFT27, TLE3, LCP1, PNPT1, COL22A1, MTMR14, PRELP, ASIC2, GABRA5, CNN1, CDC42EP1, FGF3, SULT1C4, CXCL12, VASN, LMNB1,
PGLYRP2, ADCY5, SMIM24, SYTL1, ADCY8, CAMSAP3, CGN, ABCB4, TAF1L, GNAS, HSP90AA4P, DBX2, KCNIP1, DAB2IP, AK4, SLFN5, SLC9A5, PAX7, TSKS, TCEAL3, HCST, NFATC2, LILRB2, SPACA3, GATA3,
UPP2, MRPL11, ADRA1A, MUC16, FAM78B, GSC, SLC44A1, OR1D5, EPOR, SPPL2C, SP6, HEY2, MRGPRX2, GAL3ST1, SOCS3, RSPO4, CYRIB, EPPK1, ACSM2B, CRCT1, RIMS4, SYNGR2, BSND, TBC1D21, APOE,
SLC35F4, USP44, OR5B21, TMEM135, TBL1X, NPTX2, TRABD2B, CTNNB1, GFPT2, GPT2, BTLA, S1PR5, OR6S1, ZNF3, RRAS2, RAB26, MRPS28, DENND3, ADGRB2, SLC16A5, RELB, HTR7, RBFOX1, ALPL, SMAGP,
TFAP2C, PDZD7, SLC27A3, CT47A12, LARGE2, NFIC, VN1R3, SKAP2, OR2V1, PMAIP1, RHBDF2, NLRP2, ST8SIA6, RTKN, USP1, SFSWAP, BEND6, TLE6, TBX22, NODAL, ROCK1, PLEC, ANXA2R, PRKAB1, NKX6-2,
NANOG, CDYL, DUSP10, KLHDC7A, SKAP1, WDR41, HTR1A, TLE5, TNS4, SLC25A39, LDB2, AJAP1, CBR3, RBM19, ARHGEF16, DAPK1, LYL1, HSPB7, HMGB1, KCNF1, ARHGAP22, TRIM72, MAPRE3, ARL5C, OR13J1,
TMEM263, SULT2A1, MUC4, ENPP1, CPEB1, R3HCC1L, SKOR2, IRS4, SH2D3C, ZNF728, JADE2, HDDC2, FGF14, ARMC7, IL6R, SERPINB9, FZD5, GAD1, CCT8L1P, SMAD2, IL34, TBL1Y, FAM181A, SSX9P, COX8C,
CUX1, FAM47C, SIM1, ORC5, LILRA1, MCM5, TSPAN4, IVL, SBF2, SH2B3, GCHFR, SSTR5, LCE1B, DLC1, ZSCAN10, MINDY3, SCN4A, TCEAL5, AFF1, TBX5, FOXD4L3, PPL, HAS3, KCTD14, PTPN5,
DPP9, LMTK3, SEZ6L, HTR1B, MYOZ3, SEZ6L2, ABCC3, ZNF185, MYORG, RNGTT, KCNJ3, LILRA2, SBK3, LY6H, KRT19, FOXA3, TMEM132B, DYNLRB2, TBCC, DNMT3B, SLC25A10, PROSER2, SMYD2, SLC22A9, ICAM1,
SPON1, KRABD3, PLPP2, NXNL2, C1QL3, SEPTIN9, PPFIA1, TMEM215, UNCX, CADPS, OCLN, VN1R2, GRAMD4, PCDH11Y, KCTD15, MB21D2, EYA3, FGF19, GMPR, BNC2, ZIC2, ENTREP1, SACK1H, STK16, MICB,
EBF2, ZNF703, THY1, FLRT3, BAIAP2L1, DISP3, MICOS10, TTC39A, KCNIP4, PLXND1, DSC3, IFITM10, TBX3, F2RL3, LILRA6, CFAP263, NAGK, PEAR1, EEF2KMT, FAM222A, EFEMP1, SLC22A25, FERMT1, SOCS1, GNA12,
ARSI, CDH5, ABCG2, NLRP12, OLIG2, GCNT1, PTPRG, SALL3, AACS, CABLES1, ASIC4, JPH3, ACVR1, TEX15, ZNF471, ITGAM, IQSEC1, SLFN13, GHITM, COL20A1, MFAP3L, NTRK3, DUSP5, FGF8, RBM47,
INSL3, CYS1, CBLN2, FAM174B, ADGRE5, SLC8A2, PCSK2, SH3GL2, KLHL4, TMEM154, TJP3, B3GALNT1, TP53I11, ZNF385C, EPHB3, SAG, VASH2, LRAT, TTLL6, BRD2, GSDMA, IL36B, RUNX3, HCK, HLA-DQB2,
CSRNP1, SRSF6, GFI1B, PAX1, MMP14, SLC5A11, PRKAG3, TBXA2R, FAM135B, CXCL17, FRMPD4, GULP1, EDN1, FOXD4, BRINP1, CA4, NFIA, GAS7, DIRAS1, HTR6, PIK3R4, ADAM8, INTS12, CHST7, ST3GAL1,
GJB5, SLF2, BNIP3, IL17C, TUBG2, FEZF2, DBP, SEC14L4, BCL11B, AKT1, ZSCAN20, FGF21, IFNLR1, MYOF, SLC22A3, ZNF679, SNRNP48, TESK2, WWC2, ERC1, TRIM14, PLCH2, KMT2C, ARHGEF1, TRPM4,
GPR139, SYT6, SUDS3, RBFOX3, P2RX5, PTPRS, CBLC, GSDMD, CHD6, RDH8, NTF3, CT47A2, FOXJ3, ZNF722, BCOR, HNRNPA3, SNED1, CRX, IGFBP6, AK4P3, GAS2L2, SRRM4, CCDC60, FAM20A, PPM1H,
FCRL5, TMEM174, OCM2, ZNF333, FCGR3B, IER2, ACOT6, LAMA5, NAV1, WIPF3, UBXN11, SLC16A3, RGL3, GALK1, IFFO2, KIAA0040, SPIB, DENND1A, KRT18, ATP6V1C2, CYP4A11, FBXO27, EEF2K, CCR2, HSD17B3,
CERKL, MFNG, SFRP2, RELN, NTM, TNK2, CYP2S1, GFRA2, MBIP, DSG2, ATCAY, HSD17B12, CCDC33, GJB4, B4GALNT3, TGFB1, UBE2I, BOD1L2, NVL, ACADS, FOXD4L5, SLC22A10, WFS1, KIAA2013, RGS7,
HELT, PITX2, STMN4, RREB1, TNFAIP2, AAR2, NRP1, TRPC7, PSCA, IGFBP3, NR6A1, BMP7, ENTREP2, THEMIS2, AADACL3, PTPRT, CSRP3, LILRB1, UNC13A, KCNJ6, MRPS23, SERINC5, KCP, FLT3LG, RAB3B,
SSH3, CBLN4, PCTP, CPNE6, SYT9, PDGFA, UNC5D, MYO1F, TERT, TPST1, CCZ1B, GRAMD2A, CFAP69, PDE4A, POU2F2, ZIC3, OR4A5, LDLRAD1, ITGAX, FADD, PGBD5, SCN2B, FCN1, RIMS2, RASIP1,
DSP, RPL19, CYTH4, ZIC5, BARX1, FOXB2, ADGRA2, HINT1, PHLDA2, ERICH1, XKR6, ANKRD33B, OSCAR, GAB3, MYCL, MIXL1, LGR4, ODF4, PLXDC2, PID1, LYRM9, CNTNAP2, FOXL1, TAS1R2, MGAT5B,
ZNF726, BCL11A, POU5F1B, PTGES3L-AARSD1, OTX2, PTGER4, KDM4A, TNFAIP8, S100A7, CT47B1, COPS9, STK32B, ASS1, RALGAPA2, SEPHS1, HSD17B1, PHOSPHO1, ATP1A3, NOC4L, BCAM, FBXL17, H6PD, MCTP1, LRRC59, SSX1,
NEURL1B, RARG, NPR2, CLPSL2, PRKCD, ARHGAP9, MUC5B, RAP1GAP, CCBE1, FFAR1, BAIAP3, IGSF21, SUPT7L, ATG101, OSBP2, HS3ST4, S100A10, EPHA8, MYBL2, CARD11, CCDC39, ANO1, DHRS7B, RNF223, MCTP2,
EPB41L3, CT47A7, LRATD2, SLC35F2, PREP, CHST4, SOD2, OTOP1, FICD, PAPSS2, IZUMO1, EOMES, CHDH, CSNK2A1, KRT14, SLC7A8, CALN1, SLC5A5, STOX2, TAP2, DACT1, NPTXR, ZNF708, YJU2B, KCND3,
PRDM14, SPINT2, UNC93B1, EPB41, CDCA7L, PAK4, CES1, DYSF, PLD5, CAPN1, CRYBG2, NPR1, CREB3L1, GRB14, ETV4, ITGA7, ARRDC2, TMEM250, SLCO4C1, CXCL14, FOXI2, PRDM2, GSX1, MYCLP1, PAX2,
SLC6A5, SAYSD1, OLFM2, PAWR, FAM47A, TMCO4, MCC, OCM, MYBL1, TLR5, CYP4A22, ERBB3, RSU1, ATP2A3, ZNF136, LOXHD1, SERPINI1, MAS1, GASK1A, SORBS3, THSD7B, ZNF117, MVB12B, TCF7, RNASE12,
JAKMIP1, CD9, ANKS4B, DDX25, SHROOM2, RPTN, ADAM33

Study: PMC4387713
